iModulon: SG_xisR iModulon
Species: Escherichia coli K-12 MG1655
Database: iModulonDB, dataset precise815
Category: Unknown
Method: independent component analysis of an RNA expression compendium
Expression variance explained: 0.06%

Member genes:
- xisR (b1346): Rac prophage; excisionase [Function unknown]
